Organism: Homo sapiens
Source: ChEA3 tissue library, heart
Content: genes co-expressed with the factor in samples of this tissue

Co-expressed genes (300):
EGR1 FOSB NR4A2 NR4A1 EGR2 JUN ATF3 AOC3 SDCBP NR4A3 PLBD1 DUSP2 SUCLA2 PGBD5 VWA3B SOCS6 RHAG NCALD CTSLP2 MTND4P21 CEP57L1 TERF1P2 FLT3 SLC9A2 FNBP1P1
TEX10 ZNF484 SCAI SYT2 ITGAL MYO5A CASP6 POFUT2 ZNF148 UTP6 ADGRL1 DNAJB1 ZFP36 HSPA1B DUSP1 PPM1F ASTL PLEKHB2 BNC2 ANKRD33B RP11-5P18.10 IER2 ZNF331 OTUD1 GPR161
PPP1R15A CREBRF MORC4 ZG16 CSRNP1 CH507-42P11.8 HBD SELE CENPA JUNB HSPA1A KLF4 TRIM74 CXCL2 BHLHE40 HSPA6 NPPC RPL32P1 SFXN2 BCAS2 RRAD NFIL3 PTGS2 TP53TG5 JUND
RND1 CD83 STOML3 DUSP8 RASIP1 RHOB HSPH1 RPS15AP16 NPR1 PLVAP ZFP36L2 ZFP57 SLC27A3 NRARP LINC02572 HBEGF SCARF1 CCL4 SLC19A2 C2CD4B MCL1 OTUD7A RGS1 NOTCH1 EMP2
DLL4 CHMP4BP1 NT5DC4 RP11-383F6.1 ERICH4 USP2 OBP2A TARDBP FAM81A GRM2 HCRT HMGN2P19 MYO15B SOCS3 TRIM50 HBZ GEM DNAJA4 CLK1 SLC6A1 LTBP4 KLF6 FUT1 GPR3 ADH7
ZFAND2A TECRP1 C11orf96 HSP90AA1 SIRT4 BNIPL KLK14 HBZP1 OTOF BAG3 ADD3 TIMD4 ITPRIP RP11-344N10.4 RGS2 HADHAP1 ADCYAP1R1 CREB5 CCL4L2 ARC TBX22 PTGER4 ESAM OBP2B KRT8P41
SHANK3 MTND4LP1 KRT77 SSTR4 HES4 TNN CYP1A1 CCL8 DNAJB4 CD163L1 GADD45B CD180 GCH1 MAFF BTG2 CX3CL1 CTD-2135J3.4 FN3K PGM5P4 USP9YP21 RASD1 TENT5A SOX7 TRIM47 FFAR3
F8A2 RP11-255H23.5 GOLGA8J RET AC136616.1 CLEC2L MYH7B HBE1 SCGN IRF2BP2 MYH7 TIPARP GPAT3 SLC5A4 EGR3 GRIN3A FAHD2P1 THBD GPBAR1 TIE1 CTD-2318O12.1 FOSL2 HEY2 RP11-517A5.6 NFKBIZ
UBE2O HSF5 LAG3 AC007325.1 RP11-641C17.2 ZSWIM5P1 GIPC2 ENG RP11-302M6.4 RP11-460E7.8 VSIG2 PPIF ACKR3 MAGEE2 BIRC3 HUS1 SMTN SECTM1 AOC2 TRIB1 LRRC14B AC005363.9 TAMALIN ICOS POM121L7P
TDRD10 AC255361.1 PLXND1 CXCL3 AFAP1L1 ACOT2 B3GNT8 FAM163A POMZP3 CASZ1 AC055733.1 FAM43A TCF21 PHLDB1 SNHG28 TCIM RPL35P6 ATP1A3 TCAF1P1 RPSAP54 NKX6-3 RAMP2 DLL1 SMAD7 GTF2IRD2P1
LCP2 CH507-9B2.1 BMS1P15 MROH5 HIC1 RNF122 IL33 ATP6V0CP3 ARMCX1 UBC STAB1 CTD-2521M24.13 CH25H PIGA SH2D3C EBF1 RBM24 IMMP1LP1 CSF3 TMC6 TOB1 RASSF1 COL5A3 ARAP3 TSPAN11
LTK MAMDC4 FAHD2CP SPON1 SOX8 NOS3 RASGRP2 WFDC12 RP11-106M3.5 COL15A1 HTR4 UGT2A3P7 RASL11A HSPB2-C11orf52 B4GALNT3 TCHH CYSLTR2 UBE2D1 HSPB1 CCN1 ATXN3 CLEC1A ABRA MYOM3 NIPSNAP3B

Transcription factor: FOS (Fos proto-oncogene, AP-1 transcription factor subunit)
